# regulation of organelle assembly (GO:1902115)

Organism: Danio rerio
Source: FishEnrichr library GO Biological Process 2018
Set type: genes annotated to a Gene Ontology biological process

Genes (18):
abcc4, atp6ap1b, atp6v1f, atxn2, atxn2l, cep76, ezrb, grk5l, inpp5e, lamb1a, nprl2, nprl3, rbm24a, smyd2a, spice1, stil, tbc1d12a, tbc1d12b
